negative regulation of DNA-templated transcription
Homo sapiens, Harmonizome dataset GO Biological Process Annotations 2025

Link: http://amigo.geneontology.org/amigo/term/GO:0045892
Set type: biological process
Association: gene-biological process associations from curated gene annotations
Measurement: association by literature curation

Genes (1007):
HNRNPL, ZBTB10, SFMBT1, TAF1, NR3C1, RALY, BRMS1L, CRYAB, ZNF703, PURA, PRDM2, MAD2L2, DNMT3B, APBB1, HMGB2, KDM4A, NKAP, SETDB2, MTA2, ALX1, ACTR6, TP63, ZNF425, PURB, NSMCE3,
TGIF2, LEF1, ZNF366, SIN3B, CREBRF, IL4, PHF21A, MTA1, CBX3, FST, ZNF540, GTF2IRD1, ETF1, RREB1, ZNF438, ATF7, EOMES, MAF1, MEN1, SRF, THAP1, CBX7, CAPN3, RORC, MBD3L2,
FASLG, MTERF3, ZHX3, SUV39H2, DDIT3, CREB1, ATXN1L, THAP5, ZNF140, DR1, SOX14, PFDN5, FOXA2, NKX6-3, MYC, MTDH, CD38, PRDM1, BCL3, KDM8, HIC1, NR2E1, LEFTY1, EED, MIER2,
CIRSR, SHOX2, PASD1, NFKBIA, TET1, CBX6, IRX3, SUMO4, NR1H2, PRNP, IRF1, ZNF136, ARID4B, CRY2, KAT8, IRX1, CEBPA, MBD3L2B, PITX2, CRY1, SOX9, SIRT7, TBX3, TCERG1, MAGEB6B,
PSMD10, SOX21, ZNF541, SUFU, VEGFA, NFE2L1, FBP1, SNCA, CBFA2T2, KAT2B, WNT4, PRICKLE1, POLE3, MBD3L1, RELA, SCML4, SIX4, ZNF572, MIDEAS, BATF3, PCGF1, PSEN1, ZNF750, SOX2, HIC2,
GZF1, ZNF219, CNBP, EDN1, HNRNPU, ZNF134, NIPBL, TCFL5, ARX, FOXD1, ZNF148, EZH1, OSR1, ZNF304, HNRNPK, WWC3, MAGEC2, GDNF, AMOTL2, ZKSCAN3, NKX2-1, PAF1, OSR2, ARID4A, KCNIP3,
ZC3H8, PTPRC, RBPJ, ZNF24, RARA, TGFB1, NKX6-1, DMRT1, MSX2, BRCA1, ERN2, MCPH1, MYOZ1, RIPPLY1, EP300, GATAD2A, TNFSF4, TBR1, ZNF205, LIMS1, ZNF174, ID3, TCEAL7, BCORL1, CDKN1C,
DUSP28, HMX1, BCL6B, RBBP4, BMP7, TCF7L1, DUSP22, MBD4, INSM1, VHL, SINHCAF, TPR, HMGB1, KCNH8, ZNF253, FOXN3, SNX6, HAMP, NR2F2, EPC1, PER2, ZBTB12, HDAC9, ZBTB37, TSC22D4,
YWHAZ, BTAF1, EN1, RNF2, KLF2, NACC2, DRAP1, TBL1XR1, RBBP7, ZBTB45, PLK3, PIAS1, ZEB2, DKK3, ZNF589, TRIM33, ZNF423, EHMT1, L3MBTL1, XRCC5, NFKB1, INSM2, CTNNB1, USP9X, RFX3,
PHF14, ZNF202, HES5, CCDC85B, TGIF2LX, PRDM6, CPEB3, LRRFIP1, SFRP2, MBD1, PROX1, BCOR, TADA3, MAGEA3, E2F7, TCF21, LHX1, AASS, ZNF568, TRAF6, MAGED1, NFIX, FLCN, FRK, CHD3,
PPARD, TBX20, SUDS3, SIRT1, ID1, BPTF, FOXC1, BCL6, FOXG1, FNIP1, ZP3, MIER1, MORC3, PDGFB, FOXE1, SPI1, TENM2, POU3F3, ZNF469, FHL2, NKX2-5, AREG, BMP6, HHEX, SOX11,
NOC2L, PARP15, CBFB, PRDM11, RUNX1, CNOT2, FOXP1, ZIC2, ZMYND15, ZNF683, IRX2, SMYD2, PSPC1, TFAP2B, HDAC1, E2F6, KLF7, TRIM28, PEX14, PHF12, NIF3L1, SUPT4H1, SMAD7, PLAGL1, LHX9,
MDM2, ZBTB17, SPINDOC, GLIS1, MAGED4, HSPA8, FOXP2, PRDM16, BHLHE40, MBTD1, FOXD3, PARP9, MEF2C, CNOT7, ZBTB2, KCTD15, DNMT3A, HNF1A, SMAD4, MITF, SRC, ZNF692, MDFIC, PAX6, FERD3L,
DEDD2, NPAS1, ZNF239, MAFF, ZNF354B, POU4F2, LANCL2, BIRC5, ING4, NR0B1, ZBTB4, TFEC, TGIF1, SNAI1, GATA5, SALL1, DNMT3L, HDAC4, DNAJB1, UBE2D3, CLOCK, PER3, NR4A3, CBFA2T3, SET,
CITED2, ZBTB1, MAGI1, ZMYND11, FOXO1, SAP30L, MAP3K10, MAP2K5, NR2C1, TWIST1, ZNF397, QARS1, NFIL3, ATF3, WDR82, HEXIM2, MXD4, SMAD2, MOSPD1, VGLL4, NFX1, NR0B2, GAS6, CALCA, MAGEB10,
CBX8, KAT14, BEND5, PARP1, XCL1, CDK5R1, ZBTB6, MAGEB3, NR1D2, EZH2, PRMT2, MAGEC3, CXXC5, KAT2A, OGT, NSD1, ZNF536, ZNF503, E2F8, TNF, DACH1, TFAP2A, FOXL2, DCAF1, IKZF1,
TCF7L2, NR6A1, SHH, SKOR2, ATF5, THAP7, ZNF608, RSF1, CNOT1, IL33, JDP2, PHC3, TBX22, MAGEA9, VSX2, MESP1, ZBTB38, NFATC3, ZBTB18, COMMD3-BMI1, NCOA5, NONO, ZMYM2, MAGEA8, DLX4,
MXI1, HDAC8, DNAJB4, CUX1, FOXK1, FOXS1, DAB2, NR2F6, TBX2, SOX18, FOXP3, FAM220A, HEY2, NR4A2, BEND3, MAX, CIPC, POU4F1, BMAL1, ACTRT1, SOX15, TRIM37, IMPACT, ZBTB8A, PAX2,
FOXK2, SEMA4D, UXT, CHD8, KLF8, MAFG, KDM5C, ZNF175, COMMD7, FGFR2, BAZ2A, SFRP1, WWP2, ZFPM1, INPP5K, HESX1, SDR16C5, TBX6, SMARCA2, NKX6-2, ASCL1, PHC2, GATA1, UIMC1, PDE2A,
GATA3, YY1, IFI16, MAEL, HMGA2, DAXX, ZNF706, ZNF12, SMURF2, MAGEB6, MACROH2A1, PBXIP1, IRF8, SOX3, YAF2, SFPQ, REST, SP2, MAGEH1, YWHAQ, HOXA7, MAGEB2, MLXIPL, NKRF, NR1H4,
EID1, MYOZ2, ETS2, BIN1, ZBTB21, ZBTB39, SUPT5H, MAGEA4, CTR9, PPID, TLE6, ZNF224, SOX7, SKOR1, CREB3L1, FOXM1, GLIS3, ZBED6, SCML1, ZNF396, MECOM, XBP1, DMAP1, PAX9, FLNA,
ZNF512B, RRP8, POU6F1, ZBED2, ZHX1, E2F1, IRF2BP1, RLIM, HSBP1, PRDM5, SIRT2, DMBX1, ZNF268, ING1, ENO1, MAGEB1, FOXC2, MIER3, CDKN1B, MAGEE2, NEUROG3, SAP18, MBIP, ZNF777, ELANE,
CBX5, HEY1, FLYWCH1, JUND, TRO, LOC102724023, ZNF658, TBX18, KDM2B, HCFC1, MAF, HMBOX1, ATOH8, IRF7, HIF1A, EREG, ZNF350, GLI3, SUMO1, NCOR1, EID2, SOX12, WT1, NCK1, SDCBP,
CTCF, ZMYND8, SCRT1, MAGEB16, STRN3, RTF1, ZBTB35, XRCC6, OVOL2, ZHX2, RIOX1, ATF4, SNW1, TBXT, MAFB, LOXL2, ZNF675, HDAC2, ZFTA, RARB, RARG, ELF2, RCOR3, TFDP2, ETV6,
KAT5, HMGA1, PHF6, ATF7IP, SARS1, ZNF8, CREM, BAHD1, MAGEB18, ZBTB25, SATB1, NDUFA13, ID4, MAGEF1, SP3, N4BP2L2, IKZF4, RPS6KA5, URI1, PA2G4, ZBTB46, CREBZF, SOX8, SOX1, MLIP,
NR1I3, MZF1, VDR, MAGEL2, NEDD4, NAB1, IRF2, C1QBP, ISL1, TBX21, ZBTB20, TRIB3, RB1, CEBPB, VPS72, PTCH1, EFNA1, MAGEB5, ANKRD2, CITED1, DNAJA3, BCLAF1, IFNL1, NOP53, RCOR1,
IFNA2, NR2F1, NOG, BACH2, MAGEC1, OTP, THRA, LYAR, TNP1, CBX2, SAMD7, GFI1, DDX20, BCL11A, MXD1, TFAP4, ZSCAN10, CSF2, KANK2, ZNF345, ZBTB49, HEYL, NFATC4, PPARG, KDM2A,
HSPA1A, MAGEA1, PTPRK, NRG1, GLI2, NRIP1, ATP8B1, TNFRSF4, ELK4, DPEP2, GFI1B, SAP30, SFMBT2, NKX3-1, NDN, GCLC, MEF2A, RUNX3, KEAP1, CIITA, SPDEF, BMP2, GATA6, ASCL2, SMIM44,
ZMYM5, ZBTB26, ZNF177, RUNX2, ZNF217, MAGEB4, ING3, MDFIC2, POU5F1, NR1I2, PRDM12, SHC1, HIVEP1, UBE2I, CTNND1, ESR1, SAMD11, LIMD1, KCTD1, PCGF2, IRF2BP2, EID2B, PRMT6, MBD3L3, EPX,
TGIF2LY, ATN1, MAGEB17, PDCD4, ZC3H4, DLX1, MECP2, MED25, KLF12, ZBTB7A, TBL1X, MAGEA2, TLE2, GLIS2, CCAR2, MYB, H1-5, GPS2, PRKN, EHMT2, KLF11, AURKB, SMARCE1, MAGEA12, YEATS2,
CDK5, RBM15, MTA3, LARP7, RPS14, ZNF141, IGBP1, SCML2, NACC1, SIN3A, RPL15, CTBP2, CAV1, ZNF639, HDGF, TAF3, DAB2IP, SCRT2, OTUD7B, RIPPLY2, MEIS2, COPS2, ETV7, CREBBP, HINFP,
UHRF1, MBD3L5, DEAF1, TCP10L, SGF29, DEPDC1, WWC2, RBM15B, APBB2, MACROH2A2, PHB2, BCL7A, DDX5, SIX3, STAT3, PHB1, KAT6B, SOX30, TRPS1, SSX1, ATXN1, RBFOX2, TLE4, ZNF274, ESR2,
SMARCA5, RIPPLY3, IGF2, MDM4, MDFI, DKK1, TAF9B, MNT, HDAC10, DDX56, ZNF746, IFNG, MYPOP, CDC73, LDB2, ZBTB16, NMNAT1, RORB, THAP11, IRF2BPL, ZNF281, TRERF1, PRAME, LIN37, L3MBTL2,
POU2F1, WNT5A, KMT5A, ZFPM2, RXRA, TMPRSS6, TSHZ3, RING1, TWIST2, HEXIM1, KLF10, SKI, CDX2, RPL23, NOTCH4, LRIF1, TIMELESS, DLG1, THRB, ZBTB33, PLK1, SREBF2, UBE2D1, WFS1, SLC25A2,
PIAS4, USP2, HCFC2, KAT6A, HDAC3, WDR5, CENPF, CHD4, PPM1F, NOTCH1, MYBBP1A, ZNF653, AEBP1, ZBTB5, MAFK, SMIM29, DPF2, GADD45A, SOX13, ZEB1, RUNX1T1, ID2, TAF7, ZNF827, DICER1,
NFIB, PPM1A, PCGF6, ADIPOQ, DLL4, NR2C2, TLE5, IKZF5, SOX4, NR1D1, GATAD2B, PHC1, ZNF254, CGGBP1, NACA, AHR, JAZF1, SAMD1, SCMH1, L3MBTL3, ZNF431, COQ7, HAND1, SOX10, PEG3,
SUV39H1, ZNF263, BRIP1, ARID5B, SAP130, BRD7, ZGPAT, CUX2, JUN, NAB2, MAZ, SP100, FNIP2, L3MBTL4, HSF4, BASP1, CDKN2A, TLE1, NIBAN2, STAT1, CBX4, ENG, RCOR2, CALR, SKIL,
EZR, ARID5A, ELF3, PLCB1, KHDRBS1, BHLHE41, LCOR, SMARCA4, ZFP36, PRDX5, HSF1, GATA2, GATA4, TRIM27, APP, ZBTB32, SBNO2, ZFHX3, SLA2, ETV5, MAGED2, E4F1, PER1, FOXO3, AMOT,
ZNF133, ILF3, BMP4, NCOR2, CRYM, GMNN, WWC1, YAP1, MAGEA10, NUPR2, CCND1, CTBP1, JPH2, PPARA, LOXL3, TP53, SIRT6, CBY1, ZBTB14, MAGEA6, PATZ1, HOXD9, LILRB4, TCF23, CIC,
ZNF282, ZGLP1, MAGEA11, PML, RITA1, FOXJ1, SNAI2, FOSB, HOXB13, KLF4, DACT1, WWP1, NR1H3, SMAD3, MYT1L, HJV, CIART, ACVR2B, KDM1A, EDNRB, HDAC5, MBD3L4, RBAK-RBAKDN, SMARCC2, ZNF256,
HDAC6, ZBTB34, IFI27, ESX1, ZNF318, MUC1, DPEP3
